Gene list: spliceosomal conformational changes to generate catalytic conformation (GO:0000393)
Species: Saccharomyces cerevisiae
Database: YeastEnrichr library GO Biological Process 2018
Set type: genes annotated to a Gene Ontology biological process

Genes (20):
- SLU7 (mRNA splicing protein SLU7)
- PRP22 (DEAH-box ATP-dependent RNA helicase PRP22)
- SNU114 (U5 snRNP GTPase SNU114)
- CDC40 (Cdc40p)
- ISY1 (Isy1p)
- YJU2 (mRNA splicing protein YJU2)
- PRP38 (U4/U6-U5 snRNP complex subunit PRP38)
- PRP16 (DEAH-box RNA helicase PRP16)
- PRP18 (mRNA splicing protein PRP18)
- CWC24 (U2-type spliceosomal complex subunit CWC24)
- SPP382 (mRNA splicing protein SPP382)
- PRP19 (E3 ubiquitin-protein ligase PRP19)
- SYF1 (mRNA splicing protein SYF1)
- PRP8 (U4/U6-U5 snRNP complex subunit PRP8)
- SPP381 (U4/U6-U5 snRNP complex subunit SPP381)
- BRR2 (ATP-dependent RNA helicase BRR2)
- PRP2 (DEAH-box RNA-dependent ATPase PRP2)
- PRP45 (mRNA splicing protein PRP45)
- IST3 (U2 snRNP complex subunit IST3)
- CEF1 (Cef1p)
